lymphatic endothelial cell fate commitment
Bos taurus, Gene Ontology annotations

The commitment of a venous blood vessel endothelial cell to a lymphatic endothelial cell fate and its capacity to differentiate into a lymphatic endothelial cell.

Identifier: GO:0060838
Parent terms: is a endothelial cell fate commitment; part of lymphatic endothelial cell differentiation
Aspect: biological process
Evidence codes: IEA electronic annotation

Genes annotated directly (1):
- PROX1 (prospero homeobox 1): involved in, IEA
